NLGN4X
Homo sapiens, miEAA, miRTarBase mature

microRNAs (54):
- hsa-miR-6507-5p
- hsa-miR-6128
- hsa-miR-4753-3p
- hsa-miR-5003-3p
- hsa-miR-6083
- hsa-miR-203b-5p
- hsa-miR-4768-5p
- hsa-miR-6504-3p
- hsa-miR-148b-3p
- hsa-miR-6758-3p
- hsa-miR-200c-3p
- hsa-miR-7-1-3p
- hsa-miR-1248
- hsa-miR-5011-3p
- hsa-miR-942-5p
- hsa-miR-7-2-3p
- hsa-miR-7110-3p
- hsa-miR-4797-5p
- hsa-miR-3654
- hsa-miR-6873-3p
- hsa-miR-1324
- hsa-miR-23c
- hsa-miR-6817-3p
- hsa-miR-190a-3p
- hsa-miR-139-3p
- hsa-miR-429
- hsa-miR-6867-5p
- hsa-miR-502-3p
- hsa-miR-6831-3p
- hsa-miR-223-5p
- hsa-miR-323a-3p
- hsa-miR-550b-3p
- hsa-miR-200b-3p
- hsa-miR-6848-3p
- hsa-miR-8066
- hsa-miR-574-5p
- hsa-miR-1277-5p
- hsa-miR-5011-5p
- hsa-miR-6809-3p
- hsa-miR-1237-3p
- hsa-miR-26b-5p
- hsa-miR-1250-3p
- hsa-miR-6833-3p
- hsa-miR-6718-5p
- hsa-miR-501-3p
- hsa-miR-23b-3p
- hsa-miR-130a-5p
- hsa-miR-6843-3p
- hsa-miR-23a-3p
- hsa-miR-130b-5p
- hsa-miR-4666b
- hsa-miR-6501-3p
- hsa-miR-1243
- hsa-miR-153-5p
